Organism: Homo sapiens
Source: TransmiR v3, ChIP-seq

Level 1: binding at a predicted promoter (59):
hsa-mir-1302-2, hsa-mir-4440, hsa-mir-1302-10, hsa-mir-4441, hsa-mir-3128, hsa-mir-564, hsa-mir-12136, hsa-mir-1286, hsa-mir-3651, hsa-mir-9851, hsa-mir-6813, hsa-mir-548b, hsa-mir-1180, hsa-mir-8075, hsa-mir-4508, hsa-mir-3648-2, hsa-mir-6796, hsa-mir-4802, hsa-mir-3198-2, hsa-mir-6806, hsa-mir-30d, hsa-mir-6859-2, hsa-mir-3124, hsa-mir-6724-3, hsa-mir-6724-4,
hsa-mir-6724-1, hsa-mir-3928, hsa-mir-4728, hsa-mir-12114, hsa-mir-1234, hsa-mir-6800, hsa-mir-3648-1, hsa-mir-607, hsa-mir-2467, hsa-mir-4744, hsa-mir-4642, hsa-mir-5087, hsa-mir-146b, hsa-mir-4434, hsa-mir-578, hsa-mir-30b, hsa-mir-4482, hsa-mir-4634, hsa-mir-6797, hsa-mir-1302-3, hsa-mir-7161, hsa-mir-4750, hsa-mir-5692b, hsa-mir-210, hsa-mir-320b-1,
hsa-mir-6515, hsa-mir-3622a, hsa-mir-6893, hsa-mir-626, hsa-mir-10396b, hsa-mir-12128, hsa-mir-574, hsa-mir-10396a, hsa-mir-10401

Level 2: binding at a promoter supported by high-throughput data (44):
hsa-mir-6803 hsa-mir-5009 hsa-mir-3917 hsa-mir-6854 hsa-mir-324 hsa-mir-4480 hsa-mir-1289-1 hsa-mir-5094 hsa-mir-4467 hsa-mir-6756 hsa-mir-340 hsa-mir-6848 hsa-mir-6752 hsa-mir-6804 hsa-mir-943 hsa-mir-6802 hsa-mir-140 hsa-mir-5001 hsa-mir-4685 hsa-mir-4745 hsa-mir-5194 hsa-mir-548e hsa-mir-5090 hsa-mir-1915 hsa-mir-1236
hsa-mir-8057 hsa-mir-6847 hsa-mir-6785 hsa-mir-4295 hsa-mir-4461 hsa-mir-6878 hsa-mir-6859-1 hsa-mir-6877 hsa-mir-6859-3 hsa-mir-939 hsa-mir-4712 hsa-mir-6759 hsa-mir-5187 hsa-mir-632 hsa-mir-4485 hsa-mir-6845 hsa-mir-5697 hsa-mir-6850 hsa-mir-6849

Transcription factor: PHIP (PHIP subunit of CUL4-Ring ligase complex)
